GO term: pyridoxal 5'-phosphate metabolic process
Species: Mus musculus
Database: Gene Ontology annotations
Description: The chemical reactions and pathways involving pyridoxal phosphate, pyridoxal phosphorylated at the hydroxymethyl group of C-5, the active form of vitamin B6.
Identifier: GO:0042822
Synonyms: active vitamin B6 metabolic process; active vitamin B6 metabolism; pyridoxal phosphate metabolism
Parent terms: is a aldehyde metabolic process; is a organophosphate metabolic process; is a vitamin B6 metabolic process
Child terms with annotated genes: pyridoxal 5'-phosphate catabolic process (1); pyridoxal 5'-phosphate biosynthetic process (2)
Aspect: biological process
Evidence codes: IDA direct assay

Genes annotated directly (1):
- Alpl (alkaline phosphatase, liver/bone/kidney): involved in, IDA PMID:7550313

Further genes annotated to more specific terms (3):
- Pnpo (pyridoxine 5'-phosphate oxidase)
- Pdxk (pyridoxal (pyridoxine, vitamin B6) kinase)
- Pdxp (pyridoxal (pyridoxine, vitamin B6) phosphatase)
